# GO0017017 map kinase tyrosine serine threonine phosphatase activity

Organism: Homo sapiens
Source: miEAA, miRWalk GO mature

microRNAs (22):
hsa-let-7c-5p hsa-miR-101-3p hsa-miR-122-5p hsa-miR-124-3p hsa-miR-130b-3p hsa-miR-16-5p hsa-miR-181a-5p hsa-miR-186-5p hsa-miR-192-5p hsa-miR-21-5p hsa-miR-218-5p hsa-miR-26b-5p hsa-miR-27a-3p hsa-miR-27b-3p hsa-miR-29b-3p hsa-miR-320a-3p hsa-miR-335-5p hsa-miR-375-3p hsa-miR-744-5p hsa-miR-760 hsa-miR-93-5p hsa-miR-98-5p
